# hsa-miR-379-5p

Organism: Homo sapiens
Source: DIANA-TarBase v9

Targets supported by HITS-CLIP (396):
AARS1, ABI2, ACBD3, ACLY, ACTN1, ADGRB3, ADGRL1, ADGRL2, AFTPH, AGO2, AGO3, AGPAT5, ALDOA, AMOTL1, ANAPC2, ANK2, ANKRD40, ANO4, APBB1, APC, APEH, ARAP2, ARF4, ARFGEF1, ARFGEF2,
ARFGEF3, ARHGEF17, ARHGEF26, ARID1B, ARID2, ARID4B, ARL14EP, ARL6IP1, ASH2L, ATF2, ATP1A2, ATP2A2, ATP5MJ, ATP6AP2, ATP6V0A1, ATP6V0C, ATP6V1A, ATRN, ATRNL1, BCL2L2-PABPN1, BCL9L, BICC1, BLTP1, BMPR2, BPTF,
BRD1, BTBD7, C21orf91, CACNA1B, CACNA2D1, CACNB2, CALB2, CAMK4, CAMTA1, CAND1, CANT1, CAPZB, CARNMT1, CBLN4, CCAR1, CCN2, CCNI, CCNT2, CCPG1, CD164, CD200, CDS1, CDS2, CECR2, CELF1,
CHD6, CIAO2A, CLASP1, CLOCK, CLSTN2, CLTB, CNOT11, COL4A4, COPG1, COPS2, COX14, CPAP, CPLANE1, CPT1A, CRAMP1, CSE1L, CUL2, CXCL12, DAB2IP, DCP1A, DDHD2, DDX51, DENND4C, DIP2C, DLC1,
DMXL1, DMXL2, DYNC1H1, DYNC1LI2, EGFR, ELAC2, ELOVL5, ENO2, ENSG00000258790, ENSG00000260272, ENSG00000261732, ENSG00000267228, ENSG00000268173, ENSG00000288681, EPG5, EPHA2, ERBIN, FAM114A2, FAM171A1, FAM199X, FAM222B, FAM241B, FAR2, FBXL5, FBXW5,
FECH, FEM1A, FKBP1C, FLNB, FN1, FNBP1, FOXF1, FRS2, FTSJ3, FUT8, GABRD, GIGYF2, GJB1, GJB6, GMFB, GNPDA1, GNPNAT1, GPR176, GREB1, GRIA3, GRIN2A, GTF2IRD1, GUCY1B1, GYG2, HAPLN2,
HBEGF, HBP1, HDHD2, HDIP1, HEATR1, HEATR5B, HECTD4, HECW2, HERC4, HHATL, HIPK2, HLA-DPB1, HMOX2, HTR3B, HTT, HYOU1, IFITM1, IGFBP5, IGSF9B, IL6ST, ILRUN, INPP5K, ITGA5, JAM2, KAT14,
KAT2B, KBTBD2, KCNH1, KCNQ3, KCTD12, KDM2B, KDM5B, KIF3B, KIFBP, KLF12, KMT2D, LANCL1, LDB3, LOC112694756, LPGAT1, LRIG2, LRP1, LRRC7, LRRC8A, LTBP1, MACF1, MACROH2A1, MAMDC2, MAN1A1, MAP1B,
MAP2, MAP3K2, MAP3K3, MAP3K5, MAP4K4, MAP4K5, MAPK14, MARCKS, MBNL1, MBOAT1, MFAP3L, MINDY3, MKX, MLF2, MPZL1, MRO, MRPL1, MSI2, NAA30, NAMPT, NCKAP1, NCOA2, NECAP1, NEXMIF, NF1,
NFAT5, NFYA, NPAT, NPFFR2, NR2F1, NRAP, NRCAM, NRXN2, NRXN3, NUP188, NUP205, NUP35, OBI1, ORC4, OTUB1, P4HTM, PABPN1, PACS1, PAPSS2, PCDH17, PCDH19, PCDH7, PCF11, PCNX2, PCYOX1,
PEX11B, PEX19, PHF13, PHF6, PIAS1, PIGU, PIK3CA, PIK3R1, PIK3R2, PITRM1, PKD1, PKP4, PLEC, PLEKHH1, PLSCR1, PLXNB2, PPP1R8, PPP2R1B, PPP4R1, PRDM15, PRKAA2, PRKCA, PRR12, PRSS12, PSMA6,
PTEN, PTGFRN, PTK7, PTPRZ1, RAB30, RAB3B, RAI1, RAP1GDS1, RASAL2, RAVER2, RBAK, REEP2, REV3L, RFX3, RGMB, RIMOC1, RIMS3, RNF11, RPS14, RPS6KA3, RRAGA, RTF2, SAP130, SCD5, SCN1B,
SDE2, SEC61A1, SENP6, SERPINE2, SGIP1, SGTB, SH3GL2, SIDT1, SIRT3, SLC11A2, SLC16A1, SLC16A9, SLC19A2, SLC25A4, SLC49A4, SMAD1, SMAD5, SMARCA1, SMC3, SMG7, SOCS3, SON, SORBS1, SPTAN1, SREBF1,
SSRP1, ST8SIA5, STAT5B, STK10, STXBP6, SULT1B1, SUPT3H, SYNCRIP, TAOK1, TEAD1, TFIP11, TGFBRAP1, TIAL1, TLN1, TMCC1, TMED2, TMEM108, TMEM126B, TMEM128, TMEM63A, TMEM65, TMF1, TMPRSS3, TMSB4X, TNPO1,
TNS1, TOMM40, TOPBP1, TP53BP1, TP53BP2, TPRG1L, TPST2, TRERF1, TRIL, TRIM23, TRIM28, TRIM37, TRIP11, TSC2, TSC22D2, UAP1, UBE2R2, UBE4A, UGGT1, UHRF2, UNC5D, UPF1, USP24, USP47, VAMP7,
VASH1, VCAN, VPS13C, VRK2, VWA8, WASF1, WDR17, WDR47, WDR54, WFS1, WIPF2, WWC3, ZBTB20, ZBTB34, ZDHHC21, ZFAND3, ZHX2, ZNF337, ZNF646, ZNF804A, ZSCAN18

Targets supported by HITS-CLIP, PAR-CLIP (3):
LARP1, ARCN1, HEBP2

Targets supported by Luciferase Reporter Assay (2):
- EDN1 (endothelin 1)
- IL11 (interleukin 11)

Targets supported by Microarrays (1):
MGMT

Targets supported by PAR-CLIP (49):
HMGA2, EMD, GTF3C2, ZNF616, SHLD2, MAP3K1, MT-ND1, SLF2, LSM14A, RAB31, ITCH, IGF2BP1, PRDM11, SAT1, TM2D3, PRNP, XPO1, LGI2, COPS3, TOR1AIP2, TET2, FDFT1, ENO1, BICD1, MYLIP,
MRE11, MCM5, HNRNPH1, NRARP, TAF5L, SRSF9, SUN3, EIF4G2, DMBT1, SKI, CACNB4, SMG8, F2RL1, SDK2, GID4, C4orf46, KIAA1191, SPPL3, REPIN1, MAPK3, RPLP1, ABL2, FIP1L1, PARP1
